Disease: Glycosylphosphatidylinositol Biosynthesis Defect 21
Species: Homo sapiens
Database: Rat Genome Database disease ontology annotations
Identifier: DOID:9007893
Synonyms: GPIBD21; NEDBSS; NEURODEVELOPMENTAL DISORDER WITH BRAIN ANOMALIES, SEIZURES, AND SCOLIOSIS; PIGU-RELATED CONDITION
Parent terms: is a Glycosylphosphatidylinositol Deficiency
Evidence codes: IAGP association of genotype and phenotype

Genes annotated directly (1):
- PIGU (phosphatidylinositol glycan anchor biosynthesis class U): IAGP from ClinVar; IAGP from OMIM; IAGP from ClinVar PMID:17576681; 2 more
